NFE2L3 (NFE2 like bZIP transcription factor 3)
Homo sapiens, ChEA3 tissue library, heart

Content: genes co-expressed with the factor in samples of this tissue

Co-expressed genes (300):
DRAXIN, AP1M2, PAK1, NLN, RPL39L, ABRACL, TOP1MT, HAS3, CLN8, GNG4, EPHA1, DBNDD1, POLR1G, MREG, CDK7, CALB1, MTA3, DCAF13, SLC4A11, UTP18, ZNF398, TKT, EEF1A1P16, KIF5A, SMC6,
CEBPZ, TERF1, EEF1A1P38, PMAIP1, CHEK2, MAP7, RBFOX3, SEPHS1, KRTCAP3, EEF1B2P2, GPC4, GALNT3, USP44, BRIX1, SEMA6A, NUDCD1, CD2AP, SYT5, TESMIN, EXOSC3, ZFP42, PIPOX, SYT6, CORO2A, NLRP7,
CYP2S1, EEF1A1P12, FGF19, GLDC, SRPK1, RTP1, FCHO1, CFAP95, CLDN7, FAM131B, DPPA2, ETV4, C6orf132, ZNF215, ZNF281, AEN, L1TD1, VASH2, AC016577.1, CBLC, ERI1, PNPLA5, ZNF589, GULP1, UMPS,
CRIPTO, FKBP1B, RP11-214N15.5, LARGE2, EPHX3, CACNG7, KDF1, HACL1, PAWR, EEF1A1P3, NANOGP8, STX3, FOXH1, SCGB3A2, LHFPL4, GUCA1A, FBXL16, GABRQ, NMU, CARMIL2, DSCC1, GABRA5, C13orf42, RPL4P4, GDF3,
RASAL1, EEF1A1P17, HAUS6, FOXB1, ZNF165, EEF1A1P7, VRTN, SEC24A, PTBP3, GTPBP4, PWP1, CRYBG2, GRB7, CPNE9, PHC1, ZWILCH, SLC35F2, CRB3, HTR1D, PLEKHG6, GOLPH3L, NKX1-2, PALM3, PGM2L1, ZNF616,
RPL4P3, TGIF1, MTF2, FOXA3, PUM3, B3GNT2, GABRA3, TRIM14, HHLA1, GPR160, ACTBP2, ZNF649, DPEP3, METTL8, DSTNP2, FAXC, SOX2, TMEM125, TFAP2C, ZDHHC22, MEIOB, USP48, NALF1, FOXI3, FMNL2,
ZNF836, DNAH5, ABHD17B, TERT, RASGEF1A, RP11-759L5.2, WDR43, NAT10, TMEM132D, FBXO2, SKA3, ARHGEF35, PIP5KL1, SYN3, ALG6, PRPF40A, MYO19, FLVCR1, TMEM64, CNMD, PIF1, UBBP4, KLK8, PGM2, M1AP,
EEF1A1P5, RPSAP28, DNAJC2, EEF1A1P24, FGF4, KLRG2, CD24, PHAX, SMIM24, EEF1A1P27, ACTG1, KCNG3, LEFTY1, ESRP2, TXLNG, KDM2B, RUMY2, WDR75, XRN2, INA, RP11-240B13.2, TLCD1, KLC3, HPS4, BRSK2,
RP11-627K11.1, RPRM, MIS18A, BBS7, POLR3D, CCT5, TLK1, CRIPTO3, POU5F1, PRKX, DNMT3B, JPT1, MAN2A1, GART, COX6B2, CKMT1A, RPL7AP30, CWC22, RP3-406A7.3, MED14, ATP1B3, FBXO22, SIRT1, UBBP1, RCC2,
ZNF669, SET, AUNIP, USP9X, CARMIL3, RPL10P1, SNRPD1, RIPK2, NUDT5, ZMYND8, EPCAM, P2RX2, UNC5A, ECEL1, KCNK12, SWAP70, PHF20, UTF1, ESRP1, MATK, AC104131.1, ARF3, GDAP1L1, YARS2, RP11-104D3.2,
SRD5A1, ZNF101, NIP7, ZIC2, EEF1A1P13, SF3A3, PWWP2A, TRIM6, NUP205, GPR143, POU2F3, TP53, RTBDN, NLE1, SH2D3A, CKMT1B, RND2, TOPORS, BCAS4, PCSK9, SPRING1, HSP90B2P, CLDN3, CTD-2061E19.1, RP11-51O6.1,
MTMR2, SPINT1, GTF2E1, HSP90AB1, CRYGEP, ORC1, PPAT, HTR2C, TNPO1, FZD7, TARS1, RPS6KC1, PIM2, CWF19L2, CABYR, FAM120A2P, ACTB, RP3-406A7.1, ARFGEF1, PDCL, B3GAT1, CNOT9, MITD1, NPM1, EEF1A1P15
